mitotic cohesin complex
Homo sapiens, Harmonizome dataset COMPARTMENTS Text-mining Protein Localization Evidence Scores

A cohesin complex that mediates sister chromatid cohesion during mitosis; has a subunit composition distinct from that of the meiotic cohesin complex. (Gene Ontology, GO_0030892)

Set type: cellular component
Association: protein-cellular component associations from automated text-mining of biomedical literature
Measurement: association by text-mining

Genes (9):
STAG3, STAG1, SMC3, RAD21, STAG2, SMC1B, SMC1A, SGO1, BUB1
